# cellular response to hydroperoxide

Organism: Homo sapiens
Source: Gene Ontology annotations
Aspect: biological process
Evidence codes: IDA direct assay; IEA electronic annotation; IMP mutant phenotype

Any process that results in a change in state or activity of a cell (in terms of movement, secretion, enzyme production, gene expression, etc.) as a result of a hydroperoxide stimulus. Hydroperoxides are monosubstitution products of hydrogen peroxide, HOOH.

Genes annotated directly (4):
- CD36 (CD36 molecule (CD36 blood group)): involved in, IEA
- PRKCD (protein kinase C delta): involved in, IDA PMID:19059439
- PRKD1 (protein kinase D1): involved in, IMP PMID:22095288
- DAPK1 (death associated protein kinase 1): involved in, IMP PMID:22095288

Further genes annotated to more specific terms (2):
- MGST1 (microsomal glutathione S-transferase 1)
- SIN3A (SIN3 transcription regulator family member A)

Identifier: GO:0071447
Parent terms: is a response to hydroperoxide; is a cellular response to oxidative stress; is a cellular response to oxygen-containing compound
Child terms with annotated genes: cellular response to alkyl hydroperoxide (1); cellular response to lipid hydroperoxide (1)
